Organism: Homo sapiens
Source: Human Phenotype Ontology gene annotations

Genes with this phenotype in their diseases (2):
- MYT1L (myelin transcription factor 1 like): MYT1L-related developmental delay-intellectual disability-obesity syndrome (ORPHA:647799, occasional)
- RAI1 (retinoic acid induced 1): Smith-Magenis syndrome (ORPHA:819, frequent); Smith-Magenis syndrome (OMIM:182290, 1/2)

Phenotype: Polyembolokoilamania
Habitual insertion of foreign bodies into bodily orifices.
Identifier: HP:0032508
Parent terms: is a Tactile sensory seeking
